microRNA set: aryl hydrocarbon receptor complex (GO:0034751)
Species: Mus musculus
Database: miEAA, GO Annotations indirect mature

microRNAs (12):
- mmu-miR-124-3p
- mmu-miR-142a-3p
- mmu-miR-155-5p
- mmu-miR-221-3p
- mmu-miR-26a-5p
- mmu-miR-27b-3p
- mmu-miR-340-5p
- mmu-miR-342-3p
- mmu-miR-350-3p
- mmu-miR-375-3p
- mmu-miR-377-3p
- mmu-miR-451a
